Organism: Homo sapiens
Source: ChEA3 tissue library, innate immunity
Content: genes co-expressed with the factor in samples of this tissue

Co-expressed genes (300):
CTSE, RP11-318G8.2, AL513412.1, RP11-680E19.1, ZNF454, ZNF813, RP11-687F6.4, SPATA3, RP11-193H5.8, RPL7P44, PFN1P8, PLGLB2, POU5F2, SLC7A9, VWA7, INSC, FGF22, RP11-391L3.5, DCLRE1C, HMCN2, PLGLB1, RP11-402P6.15, DHFR2, SPAAR, RPL7AP2,
GPR18, AC074338.4, BRI3BPP1, RP11-420K14.6, RPEP4, RP11-793H4.1, CTD-3233P19.8, RP11-645C24.6, RP11-98D18.7, ACTG1P22, DEFB135, RP11-60E8.3, AC002519.6, MT1P3, RP11-147L13.7, FBXO40, AC098831.4, RP11-67P15.1, CTD-2036J7.1, H1-9P, SUSD5, RP11-111F5.2, HMGB1P9, RP11-1212A22.7, EVX2,
ZNF807P, AC005776.1, SHISA8, ZNF75D, USP17L7, TBC1D23, USP17L23, RPS4XP9, RPEL1, OACYLP, PCDHGA7, BMS1P16, IFNWP2, RP3-370M22.8, RP11-190C22.1, KLHL31, RP11-763B22.7, PFN1P3, RP11-342M3.2, SGCA, AC002075.4, IMPG2, DAAM2, AP1G2, JMJD7-PLA2G4B,
AC108938.5, EIF3LP2, PNLIPP1, RPL23AP3, TMSB10P1, RP3-399J4.4, TRIM60P18, HSFY1, IGHV3-53, RPL12P29, AKAP19, CEP57L1, RP11-295B17.6, NR2C1, AC009487.6, FBXL4, P2RX5, ERMARD, TNPO1P1, SLC4A9, ULK4P2, TMPRSS11BNL, RPL21P33, RP11-927P21.7, LMNTD1,
RP11-539G18.1, AC013474.4, BARX2, CTD-3145H4.1, SLC35C1, RPL10P3, FTLP6, TACR1, PFN1P2, NPM1P34, ELMOD3, NIF3L1, KCNJ16, ST7L, SDR16C6P, AC009967.3, ST6GAL1, ABCB11, TEKT3, TSSK3, ZNF587P1, RP11-219A15.1, RP11-889L3.1, FAR2P3, AKR1B10P2,
RP11-311P8.2, FASTKD3, AC063976.7, SELE, IL16, CASQ2, AP4B1, RPL5P3, UGT1A7, BTN2A2, CROCCP2, MESP1, ITPRID1, WNK4, CD79B, RP11-367G18.2, ZNF563, DPH6, CCDC73, RPL21P39, BTNL9, ZNF141, RSPH10B2, SUN3, LRRC34,
RPL23AP2, TEFM, UGT2B7, RPL10P14, USP26, JKAMP, EDRF1, DENND6A, CYP4B1, C1orf210, CFAP299, CD300LG, PARGP1, EFHC2, TNS4, PDILT, BP-21201H5.1, RSPH10B, TES, IGHV1-24, CCDC141, RP11-848G14.2, ZNF430, SLC26A8, TOE1,
WDSUB1, FAM163A, LINC00674, EEF1A1P3, RAD9B, DUX4L37, KANSL3, ZNF724, MCCC2, FANCM, NIP7, USP17L2, SCML4, RNF111, LURAP1, TEX35, KATNB1, RPS11P5, LTV1, SMARCAL1, CTB-167G5.6, PTPRB, NUGGC, TTC27, MROH8,
FRMPD3, HARBI1, TMEM40, AC016894.1, MTRNR2L13, SDAD1, MTERF1, SULT1E1, CCDC81, MPP4, AC007326.1, RFT1, BHMT2, CYP8B1, YBX1P10, ZNF662, SEC14L3, CLDN10, RP11-177B4.1, STAG3L4, RPL7AP30, AGBL1, C10orf143, DND1, RP5-1000K24.2,
GALNTL5, RPL9P7, LYPD6B, MTND4P30, NTN5, RP11-1305N21.3, AC005154.8, RP11-927P21.5, MOG, RSRP1, ZNF215, POLK, ADGRD2, RP11-111F16.2, DNAH9, MRM2, TSSK2, ZNF567, ZNF773, PDK2, C2orf15, FTLP10, KLK7, CFAP418, RP11-692N5.2,
SLC30A10, TLCD4, ABCA17P, HTR3B, TLR10, C10orf67, FTOP1, GOT2P2, ZNF816, IGHG1, TAS2R4, RP11-365F18.3, RP13-93L13.2, RP11-260N14.1, CRTC3, CHURC1, RC3H2, LDHBP1, RP11-483G21.3, TMPRSS11B, MIA2, TMEM154, SSX5, POPDC2, TMEM210,
CCDC192, RAD1, CCDC198, RP3-393P12.1, RP1L1, ASMT, AC004980.9, RP11-124D2.7, AC107081.1, ABCG5, RMC1, NPC1L1, GRM7, ZNF800, RP11-1070B7.3, BRAT1, AL049794.1, AC005086.3, RP11-526D8.11, SYK, ACTG1P23, HSPA8P14, RPL18AP15, C1orf167, ZNF543

Transcription factor: ZNF468 (zinc finger protein 468)
